Gene set: PMC5955155-oncotarget-09-22058-s002.xlsx-Supplementary Table-Each Fold Change Values Of Top 30 Up-Regulated Genes In Microarray Analysis
Species: Homo sapiens
Database: Enrichr library Rummagene signatures
Study: PMC5955155
Set type: gene sets mined from supplementary tables of open-access papers
Resource: https://rummagene.com/

Labelled up (81):
- PDGFRA (platelet derived growth factor receptor alpha)
- CENPL (centromere protein L)
- PRSS8 (serine protease 8)
- BUB1B (BUB1 mitotic checkpoint serine/threonine kinase B)
- POU2AF1 (POU class 2 homeobox associating factor 1)
- MAGEA4 (MAGE family member A4)
- SSX4 (SSX family member 4)
- SSX8P (SSX family member 8, pseudogene)
- IGF2 (insulin like growth factor 2)
- MAGEA8 (MAGE family member A8)
- LEF1 (lymphoid enhancer binding factor 1)
- AURKB (aurora kinase B)
- ADGRB3 (adhesion G protein-coupled receptor B3)
- MAGEA12 (MAGE family member A12)
- FGF23 (fibroblast growth factor 23)
- MAGEA3 (MAGE family member A3)
- NQO1 (NAD(P)H quinone dehydrogenase 1)
- FGFR2 (fibroblast growth factor receptor 2)
- MAGEA6 (MAGE family member A6)
- MAGEA2B (MAGE family member A2B)
- MAGEA2 (MAGE family member A2)
- PTGS2 (prostaglandin-endoperoxide synthase 2)
- TLX1 (T cell leukemia homeobox 1)
- SSX7 (SSX family member 7)
- ALPK2 (alpha kinase 2)
- MAGEA9 (MAGE family member A9)
- SSX3 (SSX family member 3)
- CYP2C19 (cytochrome P450 family 2 subfamily C member 19)
- IGF1 (insulin like growth factor 1)
- FCGR2C (Fc gamma receptor IIc (gene/pseudogene))
- CHEK1 (checkpoint kinase 1)
- SSX2B (SSX family member 2B)
- SLCO1B1 (solute carrier organic anion transporter family member 1B1)
- H3C14 (H3 clustered histone 14)
- SLCO1B7 (solute carrier organic anion transporter family member 1B7 (putative))
- CDH11 (cadherin 11)
- NAV3 (neuron navigator 3)
- GRM8 (glutamate metabotropic receptor 8)
- PTPRD (protein tyrosine phosphatase receptor type D)
- ODAM (odontogenic, ameloblast associated)
- KNL1 (kinetochore scaffold 1)
- KCNJ5 (potassium inwardly rectifying channel subfamily J member 5)
- SSX1 (SSX family member 1)
- SLCO1B3 (solute carrier organic anion transporter family member 1B3)
- FCGR2B (Fc gamma receptor IIb)
- RAD54L (RAD54 like)
- FCGR2A (Fc gamma receptor IIa)
- RECQL4 (RecQ like helicase 4)
- MTUS2 (microtubule associated scaffold protein 2)
- AXIN2 (axin 2)
- CAP2 (cyclase associated actin cytoskeleton regulatory protein 2)
- MAGEA11 (MAGE family member A11)
- MAGEA9B (MAGE family member A9B)
- LIFR (LIF receptor subunit alpha)
- PTPRS (protein tyrosine phosphatase receptor type S)
- MYCN (MYCN proto-oncogene, bHLH transcription factor)
- MAGEA10 (MAGE family member A10)
- ETV4 (ETS variant transcription factor 4)
- ESR1 (estrogen receptor 1)
- SOX2 (SRY-box transcription factor 2)
- MAGEA1 (MAGE family member A1)
- GPC3 (glypican 3)
- COL1A1 (collagen type I alpha 1 chain)
- SSX2 (SSX family member 2)
- CNKSR1 (connector enhancer of kinase suppressor of Ras 1)
- SSX5 (SSX family member 5)
- SSX6P (SSX family member 6, pseudogene)
- VTCN1 (V-set domain containing T cell activation inhibitor 1)
- BIRC5 (baculoviral IAP repeat containing 5)
- H3C13 (H3 clustered histone 13)
- APCDD1 (APC down-regulated 1)
- FAP (fibroblast activation protein alpha)
- SSX9P (SSX family member 9, pseudogene)
- EPCAM (epithelial cell adhesion molecule)
- AURKA (aurora kinase A)
- POLQ (DNA polymerase theta)
- CYP2C18 (cytochrome P450 family 2 subfamily C member 18)
- CYP2C9 (cytochrome P450 family 2 subfamily C member 9)
- FOXQ1 (forkhead box Q1)
- H3C15 (H3 clustered histone 15)
- SSX4B (SSX family member 4B)
